Organism: Homo sapiens
Source: GenCC gene-disease validity submissions

Genes (1):
- CLCN3 (Cl-/H+ antiporter 3): limited (autosomal recessive, Ambry Genetics); limited (autosomal recessive, Labcorp Genetics (formerly Invitae)) PMID:34186028; limited (autosomal recessive, G2P) PMID:34186028

Disease: neurodevelopmental disorder with seizures and brain abnormalities
Identifier: MONDO:0859188
